RFXANK
Homo sapiens, Harmonizome dataset Pathway Commons Protein-Protein Interactions

regulatory factor X-associated ankyrin-containing protein. Major histocompatibility (MHC) class II molecules are transmembrane proteins that have a central role in development and control of the immune system. The protein encoded by this gene, along with regulatory factor X-associated protein and regulatory factor-5, forms a complex that binds to the X box motif of certain MHC class II gene promoters and activates their transcription. Once bound to the promoter, this complex associates with the non-DNA-binding factor MHC class II transactivator, which controls the cell type specificity and inducibility of MHC class II gene expression. This protein contains ankyrin repeats involved in protein-protein interactions. Mutations in this gene have been linked to bare lymphocyte syndrome type II, complementation group B. Multiple alternatively spliced transcript variants encoding different isoforms have been described for this gene. [provided by RefSeq, Jul 2013] (NCBI Entrez Gene Database, 8625)

Link: http://www.ncbi.nlm.nih.gov/gene/8625
Set type: interacting protein
Association: protein-protein associations from low-throughput or high-throughput protein-protein interaction data
Measurement: association by data aggregation

Genes (19):
ACTR6, BSG, CIITA, DCTN1, DDOST, HDAC4, HDAC5, HDAC9, HNRNPM, NFKBIL1, NRF1, PHLDA3, PTCD3, RAB5IF, RAF1, RFX5, RFXAP, TBR1, UBC
